MP_PANCREATIC_ACINAR_TO_DUCTAL_METAPLASIA
Mus musculus, MSigDB 2026.2.Mm, Mammalian Phenotype Ontology

a reprogramming event that induces transdifferentiation of pancreatic acinar cells to a duct-like phenotype in response to inflammatory injury; ADM is associated with an increased risk of exocrine pancreatic cancer and is considered a precursor of pancreatic ductal adenocarcinoma

Exact source: MP:0013221

Members (5):
Mir216b, Mir216a, Hnf1b, Mir217, Cpa1
